# VAPREOTIDE

Organism: Homo sapiens
Source: DGIdb

Targets (4):
- SSTR3 (somatostatin receptor 3): agonist; ChEMBL, GuideToPharmacology
- SSTR5 (somatostatin receptor 5): agonist; ChEMBL, GuideToPharmacology, TdgClinicalTrial
- TACR1 (tachykinin receptor 1): TEND
- SSTR2 (somatostatin receptor 2): agonist; ChEMBL, GuideToPharmacology, TdgClinicalTrial
